# Long QT Syndrome

Organism: Homo sapiens
Source: DisGeNET, all sources
Class: Disease or Syndrome

Score 0.3 or more (11):
KCNE1, KCNQ1, SCN5A, KCNH2, RYR2, KCNE2, SCN4B, KCNE3, CYP1A1, POMC, PTEN

Score 0.1 to 0.3 (12):
CACNA1C CAV3 ANK2 SNTA1 MYBPC3 AKAP9 KCNQ1OT1 DSP SLC2A5 SSUH2 TECRL KCNQ1-AS1

Score below 0.1, mostly text-mined (82):
KCNJ2 CALM2 HRAS CALM1 CALM3 KCNA4 KCNA5 KCNK3 NOS1AP KCND3 SCD LINC01672 KCNB1 KCND2 KCNQ2 SCN1B RWS PICALM KCNQ4 SNAP91 HCN4 MINK1 ACADM ADRB1 AR
CACNA1D CACNB3 CAD CAV1 CD59 COL4A2 COL4A5 CRX DMBT1 FLNC FXN GAST GJA5 GJB3 HFE HSPA1A HSPA1B HSPA2 HSPA4 KCNJ5 KCNJ9 KCNJ11 KCNQ3 LDLR MT-ND1
MUC2 MYH7 CNTN3 PMP22 PPARD RPGR SCN10A SLC18A2 SLN SQLE ABCC8 TAT ABCC9 TRDN ACSBG1 KCNE5 CUZD1 TDP2 TBX20 PELI1 FSD1 FSD1L ALG10 PRDM6 ALG10B
LYPD4 CAVIN1 RNF207 MIR133A1 MIR133A2 MIR19B1 FUT2BP

UMLS: C0023976
